FGG
Homo sapiens, Enrichr library BioPlex 2017

Set type: proteins that physically interact with the named protein or belong to its complex
Resource: http://bioplex.hms.harvard.edu/

Genes (10):
RING1, CA8, CCNYL1, H2BC11, ASCC1, CDK15, DDX19B, ALDH2, MAPK6, SNX27
